Organism: Homo sapiens
Source: Human Phenotype Ontology gene annotations

Genes with this phenotype in their diseases (5):
- ARHGAP31 (Rho GTPase activating protein 31): Adams-Oliver syndrome 1 (OMIM:100300)
- ITPR1 (inositol 1,4,5-trisphosphate receptor type 1): aniridia-cerebellar ataxia-intellectual disability syndrome (OMIM:206700, 1/1)
- RIPK4 (receptor interacting serine/threonine kinase 4): CHAND syndrome (ORPHA:1401, frequent)
- TBX3 (T-box transcription factor 3): ulnar-mammary syndrome (OMIM:181450)
- ZMYM2 (zinc finger MYM-type containing 2): neurodevelopmental-craniofacial syndrome with variable renal and cardiac abnormalities (OMIM:619522, 1/19)

Phenotype: Imperforate hymen
A congenital disorder where the hymen (a membrane that surrounds or partially covers the external vaginal opening) does not have an opening and completely obstructs the vagina.
Identifier: HP:0030011
Parent terms: is a Abnormal vagina morphology
